Therapeutic Target Database, clinical trial target

Drugs by highest clinical status
Phase 2/3: CEP1347 (inhibitor)
Investigative: CEP-6331 (inhibitor); CEP-5104 (inhibitor); URMC-099 (inhibitor)

Function: Plays an important role in the cascades of cellular responses evoked by changes in the environment. Once activated, acts as an upstream activator of the MKK/JNK signal transduction cascade through the phosphorylation of MAP2K4/MKK4 and MAP2K7/MKK7 which in turn activate the JNKs. The MKK/JNK signaling pathway regulates stress response via activator protein-1 (JUN) and GATA4 transcription factors. Plays also a role in mitochondrial death signaling pathway, including the release cytochrome c, leading to apoptosis. Serine/threonine kinase which acts as an essential component of the MAP kinase signal transduction pathway.
EC number: EC 2.7.11.25
Class: Kinase
Synonyms: PRKE1; Mitogen-activated protein kinase kinase kinase 9; MLK1
Gene: MAP3K9
Target: Mixed lineage kinase 1 (MAP3K9)
